Organism: Drosophila melanogaster
Source: Alliance of Genome Resources curated wild-type expression

Genes expressed here (1):
- hth (homothorax): (larval stage, immunohistochemistry) PMID:21801717

Structure: neuroblast BAlc
Neuroblast of the deutocerebrum (Kumar et al., 2009) that generates antennal lobe neurons with laterally-located cell bodies in the adult (Jefferis et al., 2001; Yu et al., 2013). It skips the quiescent period beginning in late embryogenesis and produces a large number of neurons (200 or more) (Yu et al., 2013). It produces various multiglomerular and oligoglomerular primary local interneurons, many of which also project to the neighboring subesophageal neuropil (Das et al., 2013).
Identifier: FBbt:00067347
Synonyms: lateral AL neuroblast; lateral antennal lobe neuroblast; neuroblast ALl1; neuroblast BAlc; neuroblast lAL; neuroblast lNB
Parent terms: is a deutocerebral neuroblast; is a antennal lobe neuroblast; is a type I neuroblast
